Organism: Gallus gallus
Source: Gene Ontology annotations
Aspect: biological process
Evidence codes: IEA electronic annotation

Genes annotated directly (2):
- CDK9 (cyclin dependent kinase 9): involved in, IEA
- TLK2 (tousled-like kinase 2): involved in, IEA

Further genes annotated to more specific terms (21):
- A0A8V0XSA0
- LOC107050879 (kinesin heavy chain)
- LMNAL (lamin A/C like)
- TACC3 (transforming acidic coiled-coil containing protein 3)
- LMNB1 (lamin B1)
- PCM1 (pericentriolar material 1)
- DCTN1 (dynactin subunit 1)
- SUN1 (Sad1 and UNC84 domain containing 1)
- SYNE2 (spectrin repeat containing nuclear envelope protein 2)
- ACTR1A (ARP1 actin-related protein 1 homolog A, centractin alpha)
- LMNA (lamin A/C)
- SUN2 (Sad1 and UNC84 domain containing 2)
- SLC9A3R1 (SLC9A3 regulator 1)
- SYNE3 (spectrin repeat containing nuclear envelope family member)
- LMNB2 (lamin B2)
- DYNC1H1 (dynein cytoplasmic 1 heavy chain 1)
- DCTN2 (dynactin subunit 2)
- HOOK3 (hook microtubule tethering protein 3)
- SIRT1 (sirtuin 1)
- TMEM201 (transmembrane protein 201)
- TACC2 (transforming acidic coiled-coil containing protein 2)

GO term: nucleus localization
Any process in which the nucleus is transported to, and/or maintained in, a specific location within the cell.
Identifier: GO:0051647
Synonyms: cell nucleus localization; establishment and maintenance of nucleus localization; localization of nucleus; nucleus localisation
Parent terms: is a organelle localization
Child terms with annotated genes: nuclear migration (20); maintenance of nucleus location (1)
